# GOBP_REPLACEMENT_OSSIFICATION

Organism: Homo sapiens
Source: MSigDB 2026.2.Hs, GO biological process

replacement ossification

Members (12):
BMP4, COL13A1, DLX5, FGFR3, FOXC1, INPPL1, MEF2C, MMP13, NPR2, PHOSPHO1, SCX, TMEM119

Exact source: GO:0036075
